Organism: Homo sapiens
Source: ChEA3 tissue library, hematopoietic
Content: genes co-expressed with the factor in samples of this tissue

Co-expressed genes (300):
AC115115.4, DLGAP3, MTND5P7, MSTN, RP11-1195F20.7, EFNA5, GRM2, OR10A7, EPB41L4B, DAZ3, RP5-903E17.2, ADIG, AP000457.2, OR9P1P, GRAMD4P5, CNN2P2, NIPA2P4, MTCYBP6, CTD-2537L20.1, RP11-192C21.3, ZNF705CP, DAZ2, LHFPL4, TMEM82, RP11-737G21.1,
RP11-613M5.1, PRAMEF26, RP5-961K14.1, MTND5P24, AC018696.1, AC013410.2, RP11-861L17.2, RP1-169I5.4, GRM3, RP11-1217F2.18, PEBP1P1, BRD9P1, RBMS1P1, GRPEL2P1, RP11-758H6.1, CYP11B2, RP11-44I10.5, EEF1DP1, C11orf91, AC004022.7, OR10G8, PPP1R26P5, ATP2A1, AC009299.4, ZNF208,
DAZ1, PRAMEF27, RP4-761I2.5, EIF1P2, SCGB3A2, GSTA1, DEFB121, AC034198.7, MTND4P5, PLAAT3, CTD-2197M16.1, SHMT1P1, RP11-320N7.1, SQSTM1P1, OR52M1, AC171558.3, GSTA12P, ZDHHC4P1, RP11-154D6.2, RP11-1217F2.9, LRRK1, CBY3, PRAMEF9, CLDN3, RP11-505K1.1,
DNM1P31, ENTREP2, DNAH11, DCP1B, LRP4, AK4P5, DENND2B, RPL39P34, SLC22A24, KRTAP7-1, RP11-331H2.4, ANK3, NAV2, MTCO1P1, MUC3A, ACTG1P13, MTCYBP24, ABCD1P5, LYSMD4, GABRP, KAT7, MUCL3, IMP3P1, RP11-109M19.4, OR2N1P,
KRTAP19-2, RP11-15E1.6, ATXN3, OR11K1P, MTCO1P47, EIF4BP6, KIAA1958, OR2G2, APBA1, AMN1, SIRPAP1, AC018880.1, MEOX2, MTND3P16, HHLA2, AC007326.12, OR6C66P, RPL5P27, CYCSP40, MT3, MEGF11, NOX5, AC015818.6, RP1-203C2.2, RP11-479G22.7,
TAS2R14, RP5-884C9.3, RP11-5P18.3, RP11-132E11.4, KRTAP4-12, CTD-2267D19.4, HNRNPCL3, RP11-421B23.2, OR8C1P, MTND4P22, KRT18P50, OR2AD1P, ZFYVE19, RP11-451O18.1, ZNF33CP, FMO11P, MTCYBP29, RP5-1132H15.2, KBTBD12, DCD, NMS, OR5H4P, CCDC122, HNRNPA1P54, FTLP13,
RP11-216M21.4, OR13C8, POM121L2, GABRB2, BICC1, MAB21L3, RP11-405F3.2, RP6-60B16.1, ILF2P2, MTND6P24, RP11-348H3.5, TRAJ25, SURF6P1, AF277315.13, AC011155.1, PLEKHA3, LIN28AP2, TRAJ20, RPL35AP12, RP11-416K24.1, OR1S2, SNCAIP, COL8A1, OR8Q1P, KALRN,
HSD11B1, HSPD1P6, RPL5P16, MSANTD3, SLC25A51P3, MTND6P2, RP11-751L19.1, CRIPTOP5, RP11-12D5.3, TRAJ16, RP11-512F24.1, VDAC1P8, GJD2, NIPA2P1, RP11-17M15.2, NCALD, CGB2, BOD1L2, C6orf141, RP11-813N20.2, GU182351.6, AC079112.1, AC010894.4, TIMM10B, SEZ6,
ZNF665, RP5-1024G6.9, RP11-1109M24.15, ZKSCAN8, MTND5P3, ASTN2, PPM1K, RP11-572H4.1, MIPOL1, DEFA6, MTCO1P9, CTD-2521M24.4, TNP2, RPS26P2, RP11-112L18.1, ENPP7P3, RP5-1099C19.2, KB-1562D12.2, LRRC31, KLF3P2, RP11-81M19.1, SAR1A, ADAMTSL3, MTND6P25, OR4G2P,
OR7C1, MTND2P33, OR4C3, RP11-566H16.1, DHX57, CDK2AP2P3, IGLVIV-53, MRPL50P4, OR12D3, CTD-2267D19.7, PHB1P16, CTD-2020P22.1, KRT2, ADGRV1, OR4C46, GTSF1L, TRPV5, OR2A14, MTND4LP18, CRISP1, BX842568.1, CIMIP7, RP11-341D18.6, HNRNPA3P10, MTCYBP5,
AC131056.6, ZNF683, UQCRBP3, TRPV4, CFAP54, MTCO3P35, RP11-362I1.2, HNRNPA3P2, OR10AC1, AL353997.11, FAM241A, PIH1D2, RP11-420H19.1, KIAA1328, OR2H5P, HSPE1P14, GADL1, OR8J3, TRAV4, RPL5P19, RP4-604G5.3, SPATA31D2P, MTATP6P4, AC140725.8, HTR1E,
CDK2AP2P1, PTGER4P2, IL2, HLA-DQA1, MTCO3P7, GHSR, RP11-439E19.6, CTC-344H19.6, RP11-1217F2.17, RP11-554D14.1, SLC35G3, OR1X5P, CRYBG3, GUCY2C, RP11-589M2.1, CFL1P6, TRBV7-7, RAC1P1, INTU, CHI3L2, AC062016.2, ADCY10P1, ZNF385D, FBXO15, L2HGDH

Transcription factor: ONECUT1 (one cut homeobox 1)
